Gene set: mdamb435
Species: Homo sapiens
Database: Harmonizome dataset GeneRIF Biological Term Annotations
Description: Was originally considered to be a breast cancer cell line but has since been identified as a melanoma cell line. (Experimental Factor Ontology, EFO_0001213)
Set type: biological term
Association: gene-biological term associations from literature-supported statements describing functions of genes
Measurement: association by literature curation

Genes (14):
- LGALS3 (galectin 3)
- ANXA1 (annexin A1)
- LEPR (leptin receptor)
- SEMA3D (semaphorin 3D)
- SEMA3F (semaphorin 3F)
- CRYAB (crystallin alpha B)
- BRMS1 (BRMS1 transcriptional repressor and anoikis regulator)
- SEMA3G (semaphorin 3G)
- SEMA3A (semaphorin 3A)
- RHOBTB2 (Rho related BTB domain containing 2)
- FOS (Fos proto-oncogene, AP-1 transcription factor subunit)
- ERBB2 (erb-b2 receptor tyrosine kinase 2)
- JUN (Jun proto-oncogene, AP-1 transcription factor subunit)
- ARRB1 (arrestin beta 1)
